FANCA
Homo sapiens, Harmonizome dataset NURSA Protein-Protein Interactions

Fanconi anemia, complementation group A. The Fanconi anemia complementation group (FANC) currently includes FANCA, FANCB, FANCC, FANCD1 (also called BRCA2), FANCD2, FANCE, FANCF, FANCG, FANCI, FANCJ (also called BRIP1), FANCL, FANCM and FANCN (also called PALB2). The previously defined group FANCH is the same as FANCA. Fanconi anemia is a genetically heterogeneous recessive disorder characterized by cytogenetic instability, hypersensitivity to DNA crosslinking agents, increased chromosomal breakage, and defective DNA repair. The members of the Fanconi anemia complementation group do not share sequence similarity; they are related by their assembly into a common nuclear protein complex. This gene encodes the protein for complementation group A. Alternative splicing results in multiple transcript variants encoding different isoforms. Mutations in this gene are the most common cause of Fanconi anemia. [provided by RefSeq, Jul 2008] (NCBI Entrez Gene Database, 2175)

Link: http://www.ncbi.nlm.nih.gov/gene/2175
Set type: interacting protein
Association: protein-protein associations by co-occurrence of proteins in complexes recovered using IP-MS
Measurement: protein complex by immuno-precipitation followed by mass spectrometry

Genes (2):
- FANCG (FA complementation group G)
- FANCE (FA complementation group E)
